microRNA set: positive regulation of GTP binding (GO:1904426)
Species: Rattus norvegicus
Database: miEAA, GO Annotations indirect mature

microRNAs (1):
- rno-miR-200a-3p
